GO term: small GTPase-mediated signal transduction
Species: Candida parapsilosis CDC317
Database: Gene Ontology annotations
Description: An intracellular signaling cassette in which a small monomeric GTPase relays a signal.
Identifier: GO:0007264
Synonyms: small GTPase mediated signal transduction
Parent terms: is a intracellular signaling cassette
Child terms with annotated genes: Ras protein signal transduction (2); Rho protein signal transduction (3); septation initiation signaling (4); Ran protein signal transduction (1)
Aspect: biological process
Evidence codes: IEA electronic annotation

Genes annotated directly: acts upstream of or within, IEA (16):
RAC1, DCK1, CDC42, LTE1, CPAR2_204400, BEM2, CSC25, BUD5, RHO3, RHO2, CPAR2_110050, CPAR2_808940, GDI1, CPAR2_500780, CPAR2_500770, CRL1

Further genes annotated to more specific terms (10):
CDC15, CPAR2_106790, CPAR2_602210, CPAR2_700290, CPAR2_700300, CPAR2_702230, DBF2, IRA2, RAS1, TEM1
